Organism: Homo sapiens
Source: Harmonizome dataset TISSUES Experimental Tissue Protein Expression Evidence Scores
Set type: tissue
Association: protein-tissue associations by integrating evidence from experimental studies
Measurement: association by data aggregation

Genes (1642):
DDI1, NRIP1, HSPG2, FLNA, CEBPB, SPTBN1, COL12A1, FLNB, FLNC, TLN1, GPI, FCGBP, NHERF4, AHNAK, MYH14, MYH6, MYH9, ITGA5, CALM1, TAGLN, ALPP, SEC61A1, COBLL1, STS, ENO1,
CSHL1, FKBP1A, WNT2, ILF2, ADAM12, PLTP, XRCC6, FTL, SERPINB2, HLA-B, HLA-A, RASA1, EZR, AZIN1, LGMN, TUBA1C, TUBA1B, STOM, GPC3, EEF1A1, CALU, DCN, RFPL4A, PSG9, PSG6,
PSG4, PSG5, PSG2, PSG3, PSG1, SLC38A1, SLC38A2, NCOA1, NCOA4, FBN1, HNRNPA1, HSPD1, TPI1, CTSL, CTSA, CTSB, CTSC, CTSD, RPL7A, STRAP, PPIA, SNRNP200, HLA-DQA1, XBP1, FDFT1,
IGF2, WBP2, COL6A2, KISS1, SH3GLB2, AKR1B1, DAB2, TMBIM6, TMBIM1, CGB5, HSD17B1, PGK1, OS9, HNRNPC, CD55, CD59, EWSR1, SERINC1, EEF1G, EEF1D, RPL8, RPL9, RPL6, RPL4, RPL3,
IGHG1, MCAM, ITM2B, PTGES3, LAPTM4A, PRSS8, RACK1, FTH1, PRKCSH, TUBB, CTNNA1, PTTG1IP, B2M, PSAP, LRPAP1, IGFBP3, IGFBP1, TXNIP, CLIC4, PEG10, H3-3B, ATP5F1A, LMNA, MARCKS, KRT7,
KRT8, LGALS3BP, ACADVL, ESAM, ATP5F1B, NHERF1, KRT19, KRT18, ELN, CYP19A1, HSPB1, HSPB8, PEDS1, HMOX1, HDLBP, PRPF8, QSOX1, TRIM28, ECM1, NAP1L1, CANX, CSF3R, TIMP3, TIMP2, DDX5,
HLA-C, PAPPA, ACTB, CERCAM, F13A1, BLTP3A, WARS1, NPAS2, FSTL3, FSTL1, UBC, PKM, NONO, EIF3C, EIF3D, LIMK2, PTBP1, CGA, CGB3, MSL3, TKT, LY6G5B, GPNMB, GSTP1, PSG11,
CAPZB, HMGB1, TGM2, EIF3L, EIF3A, ANXA1, ANXA2, ANXA5, MEST, THY1, MMP11, DNAH8, RAB7A, EFEMP1, DEPP1, SPINT2, SPINT1, SPARC, PRG2, PRDX1, MMRN2, CD36, RHOA, EBI3, ENG,
FLT1, P4HB, FBN2, ITIH5, TPP1, SURF4, GRN, VCL, VCP, BMP1, CAP1, LMBRD1, HSP90B1, FN1, GNAS, SLC44A2, HBB, CDKN1C, EIF1, TUSC3, LUM, RPS3A, TFRC, DDOST, WSB1,
GANAB, SPP1, CD74, SHISA5, TPM1, PERP, GBA1, GAPDH, SLC3A2, EIF4G2, HPGD, TACC2, ATF4, PLPP3, SDF4, RPL23A, BSG, SARS1, AMD1, SLC39A1, RBM6, HEXB, FBLN1, TGFBI, PAPPA2,
CCT3, CCT7, CCT4, CCT5, PGAM1, HMGA1, RPL13A, TFPI2, HSD3B1, RPLP0, LYVE1, DCUN1D2, HBA1, LARS2, SQSTM1, CSH2, CSH1, KRT23, SERPINE1, SERPINE2, PDLIM1, SLC25A3, TINAGL1, EHD1, PDIA6,
PDIA3, CD164, ARPC1A, EGFL6, ADM, CELF1, CD14, DDB1, EPAS1, ACTG1, ZNF207, QARS, BPGM, RNH1, NPM1, SERP1, EGFR, IMPDH2, CDH5, SEPTIN7, ALDH7A1, SARAF, KDELR1, CSRP1, ALB,
BCAR1, LDHA, LDHB, CFL1, SERPINH1, COL4A2, COL4A1, UQCRC1, SRSF5, SRSF2, SLC22A11, ARHGDIA, HBA2, CLTC, PCOLCE, SNRPB, ISM2, EFHB, ATP6AP1, RPS10, RPS17, SVEP1, MAP1LC3B, EIF4A1, EIF4A2,
TFPI, CLDN4, IRF7, RHOBTB3, VIM, AP2M1, MEG3, CSDE1, COL1A1, ARF1, CD46, MFSD2A, SMARCA5, COL6A3, ANXA11, HSP90AB1, PRKCZ, RPL15, RPL17, RPL10, RPL13, RPL18, MORF4L2, SAT1, ADGRG1,
CYP11A1, GDF15, PGF, A2M, SEMA3B, GABARAPL1, TAGLN2, NFKBIA, NUCB1, ARPC5, DDX17, TRIP13, DLK1, IQGAP1, VSIG4, SERPING1, LY6E, HSP90AA1, HSPA8, RPN2, RPS4X, PRELID3B, SLC25A6, RPS6, RPS5,
RPS3, RPS2, RPS9, RPSA, NEURL1, COL3A1, SLC2A1, DPP4, ACTA2, HTRA1, BZW2, TPT1, VGLL3, APLP2, CAPN6, HBG2, GPX3, EIF4H, EIF4B, SND1, RPL10A, USP1, BGN, ALDOA, CPS1,
GNGT1, CAVIN1, PHACTR2, ERGIC3, CALM2, DAG1, BTG1, PSMB4, PSMB1, RPL12, MTCH1, MCL1, ODC1, GHITM, RPL18A, ACSS1, ILF3, SAFB, CDC37, SAMD4B, XRCC5, PLA2G2A, KLHDC3, ACTN1, BEX3,
ACTN4, GDI2, GDI1, SERF2, ADIPOR1, TUBA1A, PSMD13, RTF2, MOB4, CALR, LSAMP, LRAT, NFYC, CYTH3, PAM, DCC, TLE5, CALCOCO1, IFI30, PSG8, CKMT1B, HSD11B2, ISYNA1, YBX1, CDIPT,
UBA52, NID1, HNRNPA3, HNRNPA0, TYMP, PDPN, UBA1, GLUL, ACOT13, PLAC1, NACA, FERMT2, VWF, SI, STRA6, SIGLEC14, YWHAQ, YWHAH, YWHAB, YWHAE, PLD3, RPSA2, RBM23, COL9A3, RRM2,
TF, NECTIN3, DCTN2, ITGB1, ITGB5, RAN, MAOA, TEAD3, PEF1, GDAP2, CRISPLD2, DYNLL1, GLO1, SLC31A2, COL1A2, COL6A1, MORF4, SIAH1, MAPK1IP1L, DSP, THBD, CAPZA2, CAPZA1, CPVL, TCL6,
KRT6A, COMT, EFHD1, SOD1, VWA1, NUP153, STAT5B, CREB3L2, SERPINA3, MUC15, RAB5C, NASP, RPS24, RPS25, RPS20, CHMP1A, ENTPD3, WDR6, WDR1, CCNDBP1, NREP, ATP6V1E1, HSD17B2, PEBP1, SLC29A1,
CBX3, SSR2, HM13, OXA1L, CREG1, TMED4, TMED2, HNRNPU, TMED9, HNRNPK, FASN, HNRNPF, CD99L2, EEA1, SERINC3, SERINC2, OTUB1, OAZ1, RPL5, SCD, TMEM69, ITM2C, RPL7, OLFML3, TBC1D10A,
WDR45, C5orf24, RARS1, PHGDH, EPRS1, KIAA0319L, NOP53, HSPA1A, MAT2A, S100A11, DAPK1, PSMD3, PSMD2, COPS7A, PI4KAP2, MAN1A2, NMT1, UBE2L3, STT3B, SLC13A3, ZC3H13, PNP, APP, IGFBP4, IGFBP5,
APLNR, CLIC1, SRRM2, GNA14, MFGE8, OGDH, H3-3A, CSNK1A1, RAP1B, TFG, MATN2, GULP1, TMEM109, FRZB, TFAP2A, CHMP2B, MACROH2A1, POLDIP3, UBE2D3, EDNRB, CAV1, LMNB2, SIGMAR1, SLC40A1, CPZ,
KRT17, TM9SF1, TM9SF3, TM9SF2, CMTM3, FUS, CLK1, KPNA2, B4GALT1, PDCD4, MGST3, PISD, ACTR10, ACTR1A, TRIM29, PTPA, TBC1D25, SKP2, SKP1, AHCY, SLC7A8, HLA-E, PLOD1, RAD21, DLG5,
FUT8, DDX39B, GH2, STARD10, NOP56, MGAT1, MMP2, SHMT2, LTAP1, CTNND1, MAN2B1, UBB, ZBTB1, TMX2, DAZAP2, LCP1, LAMP2, ASAH1, PARP1, TICAM2, ARL6IP5, ARL6IP1, SEC31A, PRKAR1A, BTF3,
AGPAT5, EIF3CL, UBR4, CCNC, SDHA, EIF3H, EIF3I, EIF3E, SAE1, ATP6V1C2, CAST, TMSB15A, ANXA6, NXF1, GCN1, BCAP31, PXN, TARDBP, ANGPTL4, PFN1, CALD1, CLN3, EFEMP2, HNRNPH1, KLHL21,
PRCP, NLRP2, ZFP36, COPB2, SNX17, EEF1B2, CIRBP, PRDX6, PRDX3, CD34, RHOC, HIGD1A, TMEM184B, MICB, TPR, TMED10, PRSS23, WAC, RNASE9, TOMM20, SDC1, SDC2, SNRNP70, RPL31, IDH3B,
CNDP2, FLOT1, EMC1, ANK3, COTL1, NET1, RBM39, TIE1, UGGT1, UPP1, GAD1, MYL6, MPP1, MYLK, YME1L1, GORASP2, FNDC3A, GMPR2, ATP2A2, ATP1A1, MLF2, RAC1, TAX1BP1, IL6ST, IL2RB,
B3GNT3, AAMP, DDX23, AFF1, PTCD3, SLC43A2, GPAA1, GDE1, NAPA, GNG12, SEC24A, RUVBL2, ENSA, NECAP2, MAGED1, MAGED2, AURKAIP1, PDE4DIP, HMGN2, HMGN1, CPSF7, CRH, CD63, CD68, ERP44,
SERPINF1, RAB2A, TNS3, TPM3, CCT6A, CANT1, ZFAT, MS4A14, FSCN1, RDH11, EIF4G1, CD151, ATF3, SLC2A11, HERPUD1, FCGRT, TRA2B, TSC22D1, ADAMTSL4, TRPV6, UBE2H, UBE2A, EIF5, EIF6, CRIM1,
TNFAIP1, SDCBP, CSE1L, SLC39A8, SLC39A7, RBM4, RBM3, HEXA, RBMX, FBLN2, FBLN5, FBXO7, CORO1B, WASF2, YWHAZ, NAGA, WLS, MFAP4, SNAP23, LITAF, TNFSF10, CCT8, CCT2, WNK1, ATP1B3,
SNX6, SNX5, NEU1, EFNA1, APEX1, LRPPRC, FDPS, PNISR, FAM156A, DPYD, RPLP2, RPLP1, SLC16A3, PEX19, HADHB, HADHA, MT-ATP8, PSMC1, PSMC4, PHB2, LUC7L2, MATR3, TPST2, MCM5, PDZD2,
LASP1, SCARB2, SCARB1, NIBAN2, CCNB1, DDT, LAMC3, LAMC1, MDH2, PDLIM5, ZDHHC8, TM4SF1, RYBP, KPNB1, RTN3, IER2, HUWE1, RAB1A, TMEM243, GAA, PON2, UGP2, NECTIN2, EHD2, CD163,
C1orf115, DDX41, EPS8L1, TENT5A, CD200, VEZT, PLIN2, EGFL7, JUNB, MOV10, CD276, FUCA2, IMPA2, PLAGL1, H1-0, CLU, SEMA6A, LMAN1, LMAN2, SNORA29, IDH2, ROBO4, AKAP12, AKAP13, SLC5A6,
NR1H2, MED24, SEPTIN9, SEPTIN2, YARS1, ALDH4A1, KDELR2, YAE1, RBM12, MVP, CYB5R3, CYB5R1, RBBP6, CD99, CD274, RAD23B, RNF10, CFAP144, UQCRC2, GJA1, TARS1, TUFM, MBNL3, NDRG1, SRSF3,
EIF2AK1, PIGT, PUF60, TALDO1, PALM2AKAP2, CDK5RAP3, NUCLEOLIN, SMPDL3A, PPP1R15B, CLTA, CPNE1, SNRPN, LIPA, LIPG, RTCB, ATP6AP2, RBBP7, NARS1, LRFN4, SAXO1, GNAI2, RPS13, RPS11, RPS16, RPS14,
RPS18, RRAGA, PTPRG, PTPRF, RAB11B, MRFAP1, TNFRSF1A, RHOBTB1, DAP, LRP10, AGL, ARF4, SUB1, GKAP1, FCGR2B, FCGR2C, ARHGAP8, IDO1, PTP4A1, PA2G4, POLR2A, SGK1, ACP1, MIR1244-1, SACS,
CDK2, TOMM34, RPL11, RPL19, GSE1, PPP2R1A, PGD, FAM223B, SLC9A1, TBX3, HNRNPA2B1, PCBP2, PCBP1, C1QL3, TOM1, SPARCL1, MYOF, STK26, TCF25, ATP5PB, CDSN, PABPC1, GOLPH3, RRBP1, SERBP1,
CYB5B, PHLDB2, POR, ST3GAL4, PPM1G, LIN28B, ADI1, C7, PPP1CB, PPP1CA, SRP9, ZYX, PPP2CA, NGRN, ARPC2, CDC50A, PGRMC2, SAMD12, ARHGAP17, DRC5, COPA, COPE, RBMS1, NPIPB3, PMP22,
TNPO1, METTL3, ARL8B, CRYBG1, RNF185, NDN, DDX3X, PICALM, GATA2, GATA3, CCND3, NDUFV1, LAMA1, LAMA5, F5, CCN1, DSTN, VSIR, HSPA2, HSPA5, HSPA9, LIFR, HNRNPDL, DAP3, RPN1,
TMEM43, SLC25A5, IFNGR2, RPS7, RPS8, RPL28, RPL27, RPL21, RPL22, F11R, SLC2A3, MCRIP2, FMOD, GOT2, BCAM, TECR, DUSP6, DUSP1, PEA15, BZW1, ADGRG6, VGLL1, CD300LF, CAPN1, GRAMD2B,
MAN1C1, GM2A, YIPF3, SPTAN1, LRRC75A, YPEL5, FAM13A, APH1A, HBG1, VCAN, ITGA6, CRTAP, SIDT2, MAGT1, VMP1, ERGIC2, CALM3, SPG21, GSDMD, MYDGF, CHMP3, JPT1, LPCAT3, LPCAT1, LNPEP,
DDIT4, ATP5F1C, NPC2, FCER1G, PSMB7, PSMB6, PSMB5, MACROD1, SELENOF, CHMP4B, DENND2B, ST7, GPATCH2, SORBS2, FKBP10, BCLAF1, RPL17P9, MAP1B, MAP1S, EPB41L3, GSDME, PCNA, PCNP, DKK1, PPT1,
ADAM15, DYNC1I2, LAMB1, LAMB2, ADSL, JPT2, RSRC2, NUP107, CDC42EP4, ABI1, TIMP1, NUCKS1, ELAC2, BACC1, GLT8D1, MRGPRF, SERPINB9, SERPINB6, ELP2, KLHDC2, SPATA13, SPATA17, MMS19, RAB6A, SPART,
TSPAN13, TSPAN14, SYNCRIP, PDXK, INSL4, RTN1, NOTCH3, RAPGEF1, MARK3, TPD52L2, USP9X, PLOD3, APEH, KCTD12, SLC25A39, RIMKLB, ANAPC5, PSMD11, PSMD10, PSMD12, HMGB3, CHPF, DHX29, CLEC1A, RFC2,
NUP62, CSF1R, CCNI2, CYTH2, CYTH4, ARCN1, INTS11, PDHA1, LYPD3, CD24, NKIRAS2, PSG7, LSM4, FAM27C, SMARCC2, STIP1, NCOA3, IDI1, MESD, HNRNPAB, HOXA6, TYMS, UBA6, UBA2, GNS,
IP6K2, KATNBL1, DLX3, SYNGR2, USP10, UBAC2, UBAC1, SUPT5H, FXR1, RHBDD2, CHCHD2, CHCHD3, NRP1, SYNPO2, CNBP, BASP1, ROCK1, DOCK9, PPIF, PPIB, NAA50, TPPP3, RBM22, ARL1, RRM1,
TAPBPL, SRSF11, SRSF10, SLC4A2, DCTN1, ITGB2, ITGB4, EXT2, HNRNPR, C1QBP, HNRNPL, GOLGB1, GADD45G, SLCO2B1, MAP7, YY1AP1, HK1, PDHB, GATD3, AARS1, TUG1, NADSYN1, UBTF, RELA, COPS2,
COPS3, COPS5, GPS1, CARHSP1, WBP1, TCEAL9, TGFB1I1, MRPL10, RTRAF, DNPEP, EMILIN1, DDX24, MTUS1, BPNT2, DST, ZNF83, TRPC4AP, RPL37A, NFATC4, AP2B1, VTI1B, CHSY1, MYADM, FOS, PRAG1,
UPF1, KRT6C, LTA4H, ZDHHC20, KCNN4, ISLR, PKIB, FOXRED2, ANP32B, ANP32A, MBTD1, NEDD9, RAB5A, RAB5B, COX6C, OGT, SLC35H1, KRI1, AUP1, RPS27, RPS23, RPS21, RPS29, PREB, GLG1,
ENTPD1, PROCR, SEL1L, CGB1, EMP1, TMSB4X, SNX32, IRGQ, NUS1, HSD17B4, ALDH3B2, IL33R, PFKP, PFKL, SSR1, SSR4, PAGE4, SLC12A4, CHURC1, CDH11, CKAP5, PCMT1, TMEM50A, HNRNPM, HNRNPD,
TADA3, SRP54, GTF3C5, GARS1, CHID1, ARL2BP, SH3BGRL, PINK1, FAM177B, DCAF7, DNMT1, TAC3, OAZ2, DVL3, KRAS, ACO2, ITM2A, BRWD1, PRM2, PDXDC1, CAMK2G, WDR46, ACO1, AMOTL2, VPS52,
DNAJC13, EDF1, SUPT16H, ECH1, DHX16, DHX15, LEPROT, DGCR2, MTFR1, GLOD4, TBC1D17, SCFD1, AHR, NR2C2AP, GPBP1, FHL2, FHL1, SPOP, DARS1, S100A10, GRK5, KLHL9, BSCL2, SYNE2, UBL5,
UBL3, PSMD4, PSMD1, COPS7B, PLBD1, ADCY7, YEATS2, HDAC1, HDAC2, ATIC, SYNM, SLC13A4, PMM2, ZC3H18, DHX9, SMAD3, PLRG1, PNN, CNPY2, SYPL1, CLIC5, SBDS, AP2A1, RRP7A, BRD4,
BRD2, CSF2RB, CSF2RA, ASAP1, OLR1, DYNC1LI2, SCAF11, CUX1, RAP1A, LDLR, LRRC41, ENDOU, INSR, PHC2, H2AZ1, BAIAP2, ALDH18A1, GLB1, APOD, NUFIP2, ALAS2, MAGEF1, TRIP6, NEK7, CCSAP,
HP, TRMT2A, PITPNA, LMNB1, MRPS27, MRPS22, MPZL2, CPM, CPD, KRT14, GABRE, NBPF1, TM9SF4, ACAA1, CMTM2, CMTM1, SMARCE1, CLK3, TMEM150A, IGHV1-69, KPNA6, KPNA4, GOLT1B, B4GALT3, B4GALT4,
PBXIP1, TCF21, ARFGEF2, KARS1, TMEM59, LSR, VAPA, CDO1, TMSB10, AGRN, TRIM25, BAG6, KMO, ATXN10, MYL12B, MYL12A, MYLIP, TWF1, TWF2, FAM120A, USO1, PSPC1, PTGDS, SLC27A2, AK2,
TBCD, MME, BCKDK, EXOSC3, LRRFIP1, LPAR6, ACKR3, ERP29, MAEA, AOC3, SEMA7A, DDX1, SLC7A7, SLC7A5, SLC7A2, IPO4, IPO5, NRBP1, PAQR3, SIL1, PELO, FUT6, CGGBP1, ATP5MF, SF1,
PLXND1, NAE1, ETS2, GLRX, USP34, UBAP2L, SUPT7L, JUN, JUP, ANXA8L1, NFAT5, NBR1, EXOC6B, PUM1, MRFAP1L1, CLCA1, SMAGP, OGA, ITPK1, H3-4, ATP6V0C, LAMP1, CD81, BNIP3L, BRI3,
REEP5, REEP4, LONP1, RCC2, SPTLC3, SPTLC1, ABCD1, ZNF292, UQCRH, ATP6V0D1, PTPN1, ARRB1, PSMA2, AKAP8L, PSMA1, PSMA7, PSMA4, GUCD1, AGPAT1, FOXO4, CCNI, NCKAP1, GLMP, EIF3M, EIF3B,
EIF3F, RALY, RALB, DNAJB9, DNAJB1, DNAJB6, NSG1, RBM8A, ANXA4, ANXA7, PYGB, OSER1, PGM1, RPL35A, VPS35, KCNK15, HYOU1, GATC, EGLN3, ETF1, GNB2, SYMPK, UCHL1, PRELID1, PPP6R3,
PXDN, NPEPPS, HNRNPUL2, HNRNPUL1, PAIP1, DCAF12, DCAF11, PAPSS2, UROD, ANPEP, EI24, NUDT21, SPIN1, LPP, LPL, JAM2, JAM3, PSEN1, LOXL1, LOXL2, SELENBP1, NSFL1C, LAS1L, COPB1, POGLUT3,
CTDSP1, CTDSP2, CTDSPL, SMTN, TMEM87A, EIF4EBP2, NUMB, MMADHC, PLS3, GPRASP2, APOA1, XPO1, NOLC1, MED1, AFP, AREG, PITX2, RDH13, IFI27, GALT, CSNK2B, SMARCB1, MAFF, RCN2, RCN1,
SELENOH, RHOB, DUS1L, ELL3, CTTN, EIF2S1, EIF2S2, TWIST1, DHRS2, NABP1, ECHS1, FAM81B, SET, SCIN, LTBR, MAP3K7, SETD3, IGHA1, MAST4, RBFOX2, TLN2, TMEM167A, RNASE1, TOP2B, TOP2A,
RPL37, DGKZ, TXNDC12, RHEB, FLOT2, BSDC1, EXOC5, CENPO, CENPT, DHX38, HACD3, BOLA2, PHB1, XAGE3, SH3GL1, LYPLA2, C6orf89

Gene list: embryonic structure
An anatomical structure that exists only before the organism is fully formed. In mammals, for example, a structure that exists only prior to the birth of the organism. This structure may be normal or abnormal. (BRENDA Tissue and Enzyme Source Ontology, BTO_0000174)
